# Benign neoplasm of male genital organs

Organism: Homo sapiens
Source: Enrichr library PheWeb 2019
Set type: genes mapped to variants associated with a trait
Resource: http://pheweb.sph.umich.edu/

Genes (23):
PPP2R5E, GNG4, CHI3L2, EGFR, ABR, ERBB4, CREB5, CHIA, SFI1, PRR14L, PISD, PSD3, VPS13D, EXTL3, FAM135B, PHF14, MDGA2, ENSG00000272781, IDO2, COG6, DAZL, SPATA6L, ITGB8
